Organism: Homo sapiens
Source: DSigDB
Evidence: PubChem bioassay activity

Targets (1):
- CYP19A1 (cytochrome P450 family 19 subfamily A member 1)

Compound: LORECLEZOLE HYDROCHLORIDE
